Organism: Homo sapiens
Source: Rat Genome Database disease ontology annotations
Evidence codes: IAGP association of genotype and phenotype

Genes annotated directly (3):
- APC (APC regulator of Wnt signaling pathway): IAGP from ClinVar PMID:10083733; IAGP from ClinVar PMID:10713886; IAGP from ClinVar PMID:11247896; 13 more
- RBM20 (RNA binding motif protein 20): IAGP from ClinVar PMID:19712804
- STK11 (serine/threonine kinase 11): IAGP from ClinVar PMID:19892943

Further genes annotated to more specific terms (1):
C3

Disease: Gastric Polyposis
Identifier: DOID:9003987
Parent terms: is a Stomach Neoplasms; is a Adenomatous Polyps
Child terms with annotated genes: Gastric Adenocarcinoma and Proximal Polyposis of the Stomach (2)
